Organism: Homo sapiens
Source: CellMarker 2.0
Tissue: Undefined
Condition: Sarcoma

Marker genes (1):
- MCAM (melanoma cell adhesion molecule): reported as CD146; experiment (PMID 26517673)

Cell type: Tumor-propagating cell, Undefined, Sarcoma
Papers: Identification of CD146 as a marker enriched for tumor-propagating capacity reveals targetable pathways in primary human sarcoma. Oncotarget 2015 (PMID 26517673)
